fcgammariii
Homo sapiens, Harmonizome dataset GeneRIF Biological Term Annotations

Set type: biological term
Association: gene-biological term associations from literature-supported statements describing functions of genes
Measurement: association by literature curation

Genes (8):
- FCGR1A (Fc gamma receptor Ia)
- FCGR2A (Fc gamma receptor IIa)
- FCGR2B (Fc gamma receptor IIb)
- FCGR3A (Fc gamma receptor IIIa)
- FCGR3B (Fc gamma receptor IIIb)
- RELA (RELA proto-oncogene, NF-kB subunit)
- TRD (T cell receptor delta locus)
- TRG (T cell receptor gamma locus)
